GO term: positive regulation of osteoclast differentiation
Species: Gallus gallus
Database: Gene Ontology annotations
Description: Any process that activates or increases the frequency, rate or extent of osteoclast differentiation.
Identifier: GO:0045672
Synonyms: up regulation of osteoclast differentiation; up-regulation of osteoclast differentiation; upregulation of osteoclast differentiation
Parent terms: is a positive regulation of myeloid leukocyte differentiation; is a regulation of osteoclast differentiation
Regulates: positively regulates osteoclast differentiation
Aspect: biological process
Evidence codes: IBA biological aspect of ancestor; IEA electronic annotation; ISS sequence or structural similarity

Genes annotated directly (3):
- POU4F1 (POU class 4 homeobox 1): involved in, IEA; ISS
- A0A8V0YBI2: involved in, IBA
- TNFSF11 (tumor necrosis factor superfamily member 11): involved in, IBA; IEA

Genes annotated directly: involved in, IEA (11):
- TNFRSF11A (TNF receptor superfamily member 11a)
- OCSTAMP (osteoclast stimulatory transmembrane protein)
- DLK1 (delta like non-canonical Notch ligand 1)
- INFG (interferon gamma)
- FAM102A (family with sequence similarity 102 member A)
- NOTCH2 (notch 2)
- IL12B (interleukin 12B)
- TRAF6 (TNF receptor associated factor 6)
- POU4F2 (POU class 4 homeobox 2)
- PPARGC1B (PPARG coactivator 1 beta)
- TM4SF19 (TM4SF19 transmembrane 4 L six family member 19)
